Organism: Mus musculus
Source: MSigDB 2026.2.Mm, Mammalian Phenotype Ontology

Members (61):
Adamts20, Ap3b1, Arcn1, Atp7a, Bace2, Bcl2, Bloc1s3, Bloc1s4, Bloc1s5, Bloc1s6, Braf, Clcn7, Dct, Dtnbp1, Ece1, Eda, Edn3, Ednrb, Elovl3, Fas, Fig4, Foxn1, Fscn1, Gata3, Gpr143,
Hgf, Hps1, Hps3, Hps4, Kit, Krt17, Kxd1, Lef1, Liph, Lmna, Lyst, Mc1r, Mitf, Mlana, Mpzl3, Myo5a, Ndp, Ostm1, Pah, Pmel, Pou1f1, Prkcz, Rab27a, Rab38, Rhbdf2,
S1pr2, Slc24a5, Slc26a4, Sox10, Stra6, Tpcn2, Trappc6a, Tyr, Tyrp1, Vps33a, Zdhhc21

Set: MP_ABNORMAL_MELANOCYTE_MORPHOLOGY
any structural anomaly of the cells that produce pigment
Exact source: MP:0002877
